Organism: Danio rerio
Source: FishEnrichr library GO Molecular Function 2018
Set type: genes annotated to a Gene Ontology molecular function

Genes (189):
atf3 batf batf3 bcl11aa bcl11ab bcl11ba bcl11bb bhlhe40 bhlhe41 camta1a camta1b camta2 dbpa dbpb ddit3 ebf1a ebf1b ebf2 ebf3a ebf3b fezf2 fosaa fosab fosb fosl1a
fosl1b fosl2 foxk1 foxk2 gata1a gata1b gata2a gata2b gata3 gata4 gata5 gata6 gcfc2 gcm2 helt her1 her11 her12 her13 her15 her2 her4.1 her5 her7 her8
her8a hes1 hes2 hes3 hes4 hes6 hey1 hey2 heyl hlfa hlfb hoxa5a hoxb5a hoxb5b hoxb6a hoxb6b hoxb7a hoxc5a hoxc6a hoxc6b irf2bp1 irf2bp2a irf2bp2b irf2bpl irf4a
jdp2a jdp2b kdm4aa kdm4ab kdm4b kdm4c LOC100334756 LOC101883594 LOC101883959 LOC103911606 max mef2aa mef2ab mef2b mef2ca mef2cb mef2d meox1 meox2a meox2b mespaa mespab mespba mespbb msgn1
myef2 myt1a myt1b myt1la nfil3 nfil3-2 nfil3-4 nfil3-5 nfil3-6 nfxl1 nr1d1 nr1d2b nr1d4a nr1d4b nr4a1 nr4a2a nr4a2b nr4a3 onecut1 onecut2 onecut3a onecutl paxbp1 pitx1 pitx2
pitx3 pparaa pparab pparda ppardb pparg prdm1a prdm1c prdm4 prdm5 prox1a prox2 prox3 rb1 rbl1 rbl2 rbpja rbpjb rbpjl rest si:ch211-130m23 si:ch211-153j24 si:ch211-262e15 si:ch211-59d15 si:dkey-10f23
si:dkey-172o19 si:dkey-210j14 si:dkey-23i12 sox11a sox11b sox1a sox1b sox2 sox4a sox4b srfa srfb ssbp2b ssbp3a ssbp3b ssbp4 tcf21 tefa tefb tshz1 tshz2 tshz3a tshz3b yy1a yy1b
zbtb17 zfpm1 zfpm2a zfpm2b zgc:110158 zgc:113220 zic2a zic2b zic3 znf143b znf219 znf296 znf536 znf750

Set: transcription factor activity, RNA polymerase II core promoter proximal region sequence-specific binding (GO:0000982)
